microRNA set: extracellular matrix constituent secretion (GO:0070278)
Species: Mus musculus
Database: miEAA, GO Annotations indirect mature

microRNAs (16):
- mmu-miR-532-3p
- mmu-miR-3090-3p
- mmu-miR-9-5p
- mmu-miR-26a-1-3p
- mmu-miR-335-3p
- mmu-miR-214-3p
- mmu-miR-297a-5p
- mmu-miR-26a-5p
- mmu-miR-425-5p
- mmu-miR-5127
- mmu-miR-199a-5p
- mmu-miR-504-5p
- mmu-miR-3105-3p
- mmu-miR-3102-3p
- mmu-miR-150-5p
- mmu-miR-122-5p
